Organism: Homo sapiens
Source: Harmonizome dataset HMDB Metabolites of Enzymes
Set type: metabolite
Association: protein-metabolite associations by manual literature curation
Measurement: association by literature curation

Genes (34):
- PNLIP (pancreatic lipase)
- LIPF (lipase F, gastric type)
- MGLL (monoglyceride lipase)
- CPT1A (carnitine palmitoyltransferase 1A)
- APOC3 (apolipoprotein C3)
- MTTP (microsomal triglyceride transfer protein)
- APOA1 (apolipoprotein A1)
- CEL (carboxyl ester lipase)
- DGAT1 (diacylglycerol O-acyltransferase 1)
- APOB (apolipoprotein B)
- APOA5 (apolipoprotein A5)
- MOGAT3 (monoacylglycerol O-acyltransferase 3)
- APOE (apolipoprotein E)
- CETP (cholesteryl ester transfer protein)
- MOGAT1 (monoacylglycerol O-acyltransferase 1)
- PLB1 (phospholipase B1)
- P4HB (prolyl 4-hydroxylase subunit beta)
- LPL (lipoprotein lipase)
- CPT1B (carnitine palmitoyltransferase 1B)
- SLC27A1 (solute carrier family 27 member 1)
- DGAT2 (diacylglycerol O-acyltransferase 2)
- CES1 (carboxylesterase 1)
- PNPLA3 (patatin like domain 3, 1-acylglycerol-3-phosphate O-acyltransferase)
- CD36 (CD36 molecule (CD36 blood group))
- PNLIPRP2 (pancreatic lipase related protein 2 (gene/pseudogene))
- MOGAT2 (monoacylglycerol O-acyltransferase 2)
- LIPA (lipase A, lysosomal acid type)
- CPT2 (carnitine palmitoyltransferase 2)
- LIPC (lipase C, hepatic type)
- LIPE (lipase E, hormone sensitive type)
- APOA4 (apolipoprotein A4)
- LIPG (lipase G, endothelial type)
- PNLIPRP1 (pancreatic lipase related protein 1)
- PNPLA4 (patatin like domain 4, phospholipase and triacylglycerol lipase)

Gene set: TG(16:1(9Z)/20:3n6/24:1(15Z))
Link: http://www.hmdb.ca/metabolites/HMDB48815
